GO term: response to virus
Species: Danio rerio
Database: Gene Ontology annotations
Description: Any process that results in a change in state or activity of a cell or an organism (in terms of movement, secretion, enzyme production, gene expression, etc.) as a result of a stimulus from a virus.
Identifier: GO:0009615
Synonyms: response to viruses
Parent terms: is a response to other organism
Child terms with annotated genes: defense response to virus (120); cellular response to virus (1)
Aspect: biological process
Evidence codes: IDA direct assay; IEA electronic annotation; IGI genetic interaction; IMP mutant phenotype

Genes annotated directly (20):
- ddx41 (DEAD-box helicase 41): acts upstream of or within, IGI with dhx9 PMID:25972544; IMP PMID:25972544
- dhx9 (DExH-box helicase 9): acts upstream of or within, IGI with ddx41 PMID:25972544; IMP PMID:25972544
- ifnphi1 (interferon phi 1): acts upstream of or within, IDA PMID:16007375; IDA PMID:16777275; IDA PMID:17371995; IDA PMID:17400579; 1 more | involved in, IEA
- ifnphi3 (interferon phi 3): acts upstream of or within, IDA PMID:27496972
- il1b (interleukin 1, beta): acts upstream of or within, IDA PMID:25746990
- irf1b (interferon regulatory factor 1b): acts upstream of or within, IDA PMID:27496972
- irf7 (interferon regulatory factor 7): acts upstream of or within, IDA PMID:27496972
- mavs (mitochondrial antiviral signaling protein): acts upstream of or within, IDA PMID:27235368
- mst1ra (macrophage stimulating 1 receptor a): involved in, IEA
- mst1rb (macrophage stimulating 1 receptor b): involved in, IEA
- mxa (myxovirus (influenza) resistance A): acts upstream of or within, IDA PMID:16007375; IDA PMID:17371995; IDA PMID:17400579; IDA PMID:25746990; 1 more
- mxb (myxovirus (influenza) resistance B): acts upstream of or within, IDA PMID:17371995
- mxc (myxovirus (influenza virus) resistance C): acts upstream of or within, IDA PMID:17371995
- mxe (myxovirus (influenza virus) resistance E): acts upstream of or within, IDA PMID:17371995
- nfkbiaa (nuclear factor of kappa light polypeptide gene enhancer in B-cells inhibitor, alpha a): acts upstream of or within, IDA PMID:17371995
- rsad2 (radical S-adenosyl methionine domain containing 2): acts upstream of or within, IDA PMID:17371995
- si:ch1073-75o15.3 (si:ch1073-75o15.3): acts upstream of or within, IGI with dhx9 PMID:25972544; IMP PMID:25972544
- sting1 (stimulator of interferon response cGAMP interactor 1): acts upstream of or within, IMP PMID:25972544
- tnfrsf1b (tumor necrosis factor receptor superfamily, member 1B): acts upstream of or within, IMP PMID:27351838
- traf6 (TNF receptor-associated factor 6): acts upstream of or within, IDA PMID:15829296

Further genes annotated to more specific terms (112):
- agbl5 (AGBL carboxypeptidase 5)
- btr05 (bloodthirsty-related gene family, member 5)
- btr07 (bloodthirsty-related gene family, member 7)
- btr09 (bloodthirsty-related gene family, member 9)
- btr14 (bloodthirsty-related gene family, member 14)
- btr18 (bloodthirsty-related gene family, member 18)
- btr22 (bloodthirsty-related gene family, member 22)
- btr23 (bloodthirsty-related gene family, member 23)
- btr24 (bloodthirsty-related gene family, member 24)
- btr25 (bloodthirsty-related gene family, member 25)
- btr26 (bloodthirsty-related gene family, member 26)
- btr30 (bloodthirsty-related gene family, member 30)
- btr33 (bloodthirsty-related gene family, member 33)
- cd180 (CD180 molecule)
- ch25h (cholesterol 25-hydroxylase)
- crp1 (C-reactive protein 1)
- crp2 (C-reactive protein 2)
- crp3 (C-reactive protein 3)
- crp5 (c-reactive protein, pentraxin-related 5)
- crp7 (C-reactive protein 7)
- dhx15 (DEAH-box helicase 15)
- fbxo3 (F-box protein 3)
- ftr01 (finTRIM family, member 1)
- ftr02 (finTRIM family, member 2)
- ftr03 (finTRIM family, member 3)
- ftr05 (finTRIM family, member 5)
- ftr06 (finTRIM family, member 6)
- ftr07 (finTRIM family, member 7)
- ftr11 (finTRIM family, member 11)
- ftr12 (finTRIM family, member 12)
- ftr13 (finTRIM family, member 13)
- ftr14 (finTRIM family, member 14)
- ftr15 (finTRIM family, member 15)
- ftr16 (finTRIM family, member 16)
- ftr20 (finTRIM family, member 20)
- ftr22 (finTRIM family, member 22)
- ftr23 (finTRIM family, member 23)
- ftr24 (finTRIM family, member 24)
- ftr26 (finTRIM family, member 26)
- ftr27 (finTRIM family, member 27)
- ftr29 (finTRIM family, member 29)
- ftr30 (finTRIM family, member 30)
- ftr31 (finTRIM family, member 31)
- ftr33 (finTRIM family, member 33)
- ftr34 (finTRIM family, member 34)
- ftr35 (finTRIM family, member 35)
- ftr36 (finTRIM family, member 36)
- ftr37 (finTRIM family, member 37)
- ftr38 (finTRIM family, member 38)
- ftr41 (finTRIM family, member 41)
- ftr42 (finTRIM family, member 42)
- ftr51 (finTRIM family, member 51)
- ftr55 (finTRIM family, member 55)
- ftr56 (finTRIM family, member 56)
- ftr57 (finTRIM family, member 57)
- ftr58 (finTRIM family, member 58)
- ftr59 (finTRIM family, member 59)
- ftr61 (finTRIM family, member 61)
- ftr64 (finTRIM family, member 64)
- ftr65 (finTRIM family, member 65)
- ftr66 (finTRIM family, member 66)
- ftr72 (finTRIM family, member 72)
- ftr73 (finTRIM family, member 73)
- ftr76 (finTRIM family, member 76)
- ftr80 (finTRIM family, member 80)
- ftr81 (finTRIM family, member 81)
- ftr84 (finTRIM family, member 84)
- ftr85 (finTRIM family, member 85)
- ftr87 (finTRIM family, member 87)
- ftr88 (finTRIM family, member 88)
- ftr91 (finTRIM family, member 91)
- ftr93 (finTRIM family, member 93)
- ftr94 (finTRIM family, member 94)
- ftr95 (finTRIM family, member 95)
- ifit10 (interferon-induced protein with tetratricopeptide repeats 10)
- ifit11 (interferon-induced protein with tetratricopeptide repeats 11)
- ifit12 (interferon-induced protein with tetratricopeptide repeats 12)
- ifit15 (interferon-induced protein with tetratricopeptide repeats 15)
- ifnu (class II cytokine, IFN-u)
- ism1 (isthmin 1)
- mxd (myxovirus (influenza virus) resistance D)
- mxf (myxovirus (influenza virus) resistance F)
- mxg (myxovirus (influenza virus) resistance G)
- nedd8 (NEDD8 ubiquitin like modifier)
- nlrc5 (NLR family, CARD domain containing 5)
- nod1 (nucleotide-binding oligomerization domain containing 1)
- otud6b (OTU deubiquitinase 6B)
- prf1.5 (perforin 1.5)
- prf1.7 (perforin 1.7)
- prmt2 (protein arginine methyltransferase 2)
- rbm47 (RNA binding motif protein 47)
- rela (RELA proto-oncogene, NF-kB subunit a)
- rnf135 (ring finger protein 135)
- rnf185 (ring finger protein 185)
- samhd1a (SAM domain and HD domain 1a)
- serinc5 (serine incorporator 5)
- si:ch211-216p19.6 (si:ch211-216p19.6)
- si:ch211-247l8.10 (si:ch211-247l8.10)
- si:ch73-236c18.8 (si:ch73-236c18.8)
- si:ch73-236c18.9 (si:ch73-236c18.9)
- si:dkey-29p10.4 (si:dkey-29p10.4)
- si:dkey-46i9.6 (si:dkey-46i9.6)
- sirt7 (sirtuin 7)
- stat1b (signal transducer and activator of transcription 1b)
- tlr8b (toll-like receptor 8b)
- traf3ip2b (TRAF3 interacting protein 2b)
- trim25l (tripartite motif containing 25, like)
- trim65 (tripartite motif containing 65)
- trim8a (tripartite motif containing 8a)
- zdhhc1 (zDHHC palmitoyltransferase 1)
- zdhhc11 (zDHHC palmitoyltransferase 11)
- zgc:173581 (zgc:173581)
